GO term: triglyceride metabolic process
Species: Sus scrofa
Database: Gene Ontology annotations
Description: The chemical reactions and pathways involving triglyceride, any triester of glycerol. The three fatty acid residues may all be the same or differ in any permutation. Triglycerides are important components of plant oils, animal fats and animal plasma lipoproteins.
Identifier: GO:0006641
Synonyms: triacylglycerol metabolic process; triacylglycerol metabolism; triglyceride metabolism
Parent terms: is a acylglycerol metabolic process
Child terms with annotated genes: triglyceride mobilization (1); triglyceride biosynthetic process (17); triglyceride catabolic process (17); triglyceride acyl-chain remodeling (1)
Aspect: biological process
Evidence codes: IBA biological aspect of ancestor; IEA electronic annotation; ISS sequence or structural similarity

Genes annotated directly (1):
- FITM2 (fat storage inducing transmembrane protein 2): involved in, IEA; ISS

Genes annotated directly: involved in, IBA (5):
- APOBR (apolipoprotein B receptor)
- GK (glycerol kinase)
- GK2 (glycerol kinase 2)
- GK5 (glycerol kinase 5)
- A0A287BD08

Genes annotated directly: involved in, IEA (6):
APOA5, APOC3, APOE, LMF1, LPL, SEL1L

Further genes annotated to more specific terms (31):
- TMEM68 (transmembrane protein 68)
- LIPE (lipase E, hormone sensitive type)
- MOGAT2 (monoacylglycerol O-acyltransferase 2)
- LOC100524431 (glycerol-3-phosphate acyltransferase 2, mitochondrial)
- LPIN2 (lipin 2)
- PNLIPRP1 (pancreatic lipase related protein 1)
- PNLIPRP2 (pancreatic lipase related protein 2)
- DGAT2 (diacylglycerol O-acyltransferase 2)
- LIPG (lipase G, endothelial type)
- LOC110259135
- LIPC (lipase C, hepatic type)
- F1SU50
- MGLL (monoglyceride lipase)
- DGAT1 (diacylglycerol O-acyltransferase 1)
- PNPLA1 (patatin like phospholipase domain containing 1)
- LPGAT1 (lysophosphatidylglycerol acyltransferase 1)
- MOGAT1 (monoacylglycerol O-acyltransferase 1)
- LPIN3 (lipin 3)
- APOB (apolipoprotein B)
- PNLIPRP3 (pancreatic lipase related protein 3)
- GPAT3 (glycerol-3-phosphate acyltransferase 3)
- GPAT4 (glycerol-3-phosphate acyltransferase 4)
- PNLIP (pancreatic lipase)
- GPAM (glycerol-3-phosphate acyltransferase, mitochondrial)
- PNPLA2 (patatin like phospholipase domain containing 2)
- A0A287A5H8
- LOC100624333 (2-acylglycerol O-acyltransferase 2-B)
- GPIHBP1 (glycosylphosphatidylinositol anchored high density lipoprotein binding protein 1)
- PNPLA4 (patatin like domain 4, phospholipase and triacylglycerol lipase)
- PNPLA3 (patatin like phospholipase domain containing 3)
- FABP4 (fatty acid binding protein 4)
